# nickel cation binding

Organism: Escherichia coli K-12
Source: Gene Ontology annotations
Aspect: molecular function
Evidence codes: IBA biological aspect of ancestor; IDA direct assay; IEA electronic annotation; ISM sequence model; NAS non-traceable author statement; RCA reviewed computational analysis

Binding to a nickel (Ni) cation.

Genes annotated directly (18):
- gloA (lactoylglutathione lyase): enables, IDA PMID:9628737
- nikB (Ni(2(+)) ABC transporter membrane subunit NikB): enables, IDA PMID:7867647
- hycE (hydrogenase 3 large subunit): enables, IDA PMID:8125094; IEA; RCA PMID:2187144
- hybF (hydrogenase maturation protein HybF): enables, IDA PMID:15090500; IEA; IBA
- hybC (hydrogenase 2 large subunit): enables, IEA; ISM PMID:8021226
- hypA (hydrogenase 3 Ni(2(+)) incorporation protein HypA): enables, IDA PMID:15995183; IEA; IBA
- ybeY (endoribonuclease YbeY): enables, IDA PMID:16511207
- hypB (hydrogenase isoenzymes Ni(2(+)) incorporation protein HypB): enables, IDA PMID:16142921; IEA; IBA
- zraP (signaling pathway modulator ZraP): enables, IDA PMID:26438879; IDA PMID:9694902
- nikD (Ni(2(+)) ABC transporter ATP binding subunit NikD): enables, IEA
- yfaU (2-keto-3-deoxy-L-rhamnonate aldolase): enables, IDA PMID:18754683
- nikE (Ni(2(+)) ABC transporter ATP binding subunit NikE): enables, IEA
- nikR (DNA-binding transcriptional repressor NikR): enables, IDA PMID:18379702; IEA
- hyfG (hydrogenase 4 catalytic subunit HyfG): enables, IEA
- nikC (Ni(2(+)) ABC transporter membrane subunit NikC): enables, IDA PMID:7867647
- nikA (Ni(2(+)) ABC transporter periplasmic binding protein): enables, IDA PMID:7867647; IEA
- slyD (FKBP-type peptidyl-prolyl cis-trans isomerase SlyD): enables, IDA PMID:19645725; IDA PMID:19947632; IDA PMID:22047179; IDA PMID:8300624
- hyaB (hydrogenase 1 large subunit): enables, IDA PMID:22431599; IEA

Complexes and other annotated entities (1):
- Nickel ABC transporter complex: enables, NAS PMID:22885853

Identifier: GO:0016151
Synonyms: Ni binding; nickel binding
Parent terms: is a transition metal ion binding
